hsa-miR-4720-5p
Homo sapiens, Harmonizome dataset TargetScan Predicted Nonconserved microRNA Targets

Link: http://www.targetscan.org/cgi-bin/targetscan/vert_70/targetscan.cgi?mirg=hsa-miR-4720-5p
Set type: microRNA
Association: target gene-microRNA associations predicted using nonconserved miRNA seed sequences
Measurement: association by computational motif search

Genes (419):
ENTREP1, BCHE, ZNF566, PIGB, LRIG3, MYBL1, TLR2, MGAM, LARS2, TRIM2, NRXN1, MAP9, VANGL1, PPP1CB, CLGN, SORD, NPVF, DSC1, KAT5, L3HYPDH, COBLL1, CTSO, TEX15, TYW3, CPXM2,
IKZF3, NDUFA9, TMEM220, FAM110C, SC5D, STK32A, PPM1B, CALHM5, HARBI1, VEZF1, IMPACT, C11orf24, IFT70A, PTPRK, PAQR5, C19orf18, SMKR1, PARM1, WEE1, EPB41L2, ISX, IGF2BP3, ANP32E, DNAJC24, DEK,
GATA5, NOCT, DMRTC1, NAV1, CLEC12A, ERICH3, HHLA1, BNIP1, PDE8A, PSMA8, TMEM132E-DT, DRAM2, APCDD1, SETD4, PXYLP1, DMRTC1B, RPL9, ATCAY, DPY19L2, GSTA5, OSGIN2, BCAT1, ANKDD1A, SCIN, SLC25A4,
ETFA, FAM9C, VRTN, GDAP2, ARHGAP28, N4BP2L1, ZNF692, SLC25A32, NCSTN, CLEC18C, STARD13, AASS, PITHD1, SUDS3, PITPNC1, TAFA3, LANCL3, CLEC18B, SWI5, LRRN4, SELE, DUSP7, CLEC18A, GIT2, PPM1F,
ITIH5, CD38, FAM9B, ACAD8, FAM9A, TRAF6, LDOC1, ARHGEF38, MAP4K5, HACD3, MYO18A, SMCO3, MAP7D3, DHX35, DKK2, GLT6D1, SMAD4, REEP3, FGF8, VPS18, KIF23, SLC25A26, FOXI1, WWC3, SLC7A11,
RPL41, ABCA13, SEC11A, SAMTOR, RPL28, CEACAM19, APOBEC3F, CD300LF, FGGY, HOXA1, UBAP1L, VGLL4, PLXNA2, AP3B2, RBPMS, SLC36A1, B3GAT1, TTN, DNAAF8, IFT57, CD52, TLCD3A, ZNF257, FLRT1, ZNF680,
PTGR3, CREB3L3, SPON1, DENND3, RNASE6, USHBP1, FUT9, GPATCH11, UBE2D4, SLC67A2, SLC2A11, SLC5A12, APC, ZNF780B, TPM1, SPART, SLC5A6, GDE1, TMEM217, NFASC, TIPE2, NR2C2, ZDHHC7, TCAIM, C1R,
PLEKHB2, LY6S-AS1, MSS51, HEY2, CDPF1, FREM1, ARHGAP44, SCD5, PRPH2, WLS, APOBEC2, CTC1, AP5M1, HDAC2, RNASE11, JAK2, RBM43, UBE4A, ZBTB14, FGFRL1, GBE1, FBXL2, JPH2, C1QTNF2, SLC9B2,
COQ8A, OGDHL, TRAPPC10, VASH2, FPR2, ALPK1, PHLDA1, VIL1, NCOR1, TMEM268, TRERF1, SEMA6D, MAP10, GGA1, GCNT2, USP37, DTX3L, PSMB11, PPCDC, POLR1F, SHOC2, SIRPD, LPIN1, KIF6, VAV3,
AKAP13, TMT1B, TMEM43, CTDSP2, SLC25A24, SOSTDC1, SF3B1, TULP4, G2E3, TSTD3P, CUL3, DEDD, ZNF446, SCAMP1, CD200R1L, NOB1, ARIH2OS, C2, GPR4, EIF5B, EFNA4, BBS12, SEPTIN7, NRM, OSBPL10,
KRT74, PGM2L1, CT83, PRCD, ZNF625, MRPL17, TNP1, SPATA4, DNAJB6, ZNF512B, DHX9, DYNC1I1, SERINC1, ATAD2, TLN2, TNFSF9, SLC4A7, TMEM69, RGPD8, BUD13, KBTBD8, CLDN8, ST3GAL3, SKP1, ZNF91,
RGPD5, SYS1, DHDDS, NFXL1, RNASE4, SLC6A8, LRRC18, TSHR, CATSPERT, CCDC80, HNRNPH3, RGPD6, ETNK1, SLC22A13, ZNF726, RGPD4, PRMT2, CSMD3, COX19, ARPC5, SSX2IP, NFE2L3, FLI1, FAM149B1, ZFYVE16,
ARL17A, TMEM232, ZNF582, CCDC152, CD86, FOXP2, PAQR6, FPGS, TRIM62, DBX2, SLC60A1, HSD17B11, EBAG9, CCDC149, TNIK, CPSF2, ANTXR1, NUDT7, RFK, KRTAP4-5, MC2R, ZNF789, ARMC1, GPD2, ABHD10,
CARF, FBXO33, LEPROTL1, MAP1A, FAR1, RASA1, DPY19L4, ELOVL2, SLF2, RABGEF1, REG4, PKN2, GAN, NUDT10, IFNA2, ZFP82, IL18R1, EIF2S1, TTC39A, CDNF, SAXO2, CT62, FSTL1, HBS1L, ANXA5,
MIER1, C1orf198, INTS7, TPD52, ATF3, AASDHPPT, WRNIP1, SLC18A1, ZNF19, OR4C13, P2RY13, RGS3, SLC38A2, GPR183, SMIM15, SOCS6, SLC30A5, EFCAB14, TREML2, RASSF6, KRTAP4-11, DIPK2A, SERPINB13, IGF2BP1, TGOLN2,
BTN2A2, SF3A3, FRMD7, FSTL4, FAM171A1, FAABTP, INO80C, SRSF1, R3HDM4, RIMOC1, ZNF507, PTF1A, ZNF44, TNFSF13B, EBF1, RAB27B, IL10RA, KCTD15, CXCL8, MAPK10, INPP4A, CAPN14, NXT2, PIP4K2B, CCNA2,
CEACAM7, CPPED1, TRIM14, PTX3, CLDN23, RAI14, RB1, ZNF665, MRPS16, NCAPD3, STK10, PROK2, ZNF445, PPHLN1, ZC3H11D, RFX3, UVSSA, RSAD1, NDST3
